Transcription factor: SAFB2 (scaffold attachment factor B2)
Species: Homo sapiens
Database: ChEA3 tissue library, liver
Content: genes co-expressed with the factor in samples of this tissue

Co-expressed genes (300):
CLASRP, SAFB, MAPK8IP3, SH2B1, SFSWAP, GIGYF1, CNOT3, SIN3B, PPP1R12C, GRIPAP1, SNRNP70, TYK2, SRRT, TUBGCP6, GGA1, ATXN2L, NPIPA1, ENGASE, REXO1, NPIPB3, BICRA, PRR14, NPIPB5, ANO8, GAK,
AHSA2P, MAU2, FBRS, TAF1C, DHX34, SETD1A, KAT2A, SUGP2, FAM193B, AKAP17A, DAZAP1, KLHDC4, XAB2, MYO9B, DOT1L, CACTIN, ZMIZ2, INPP5E, BRD4, EP400, TSC2, CDK11A, PKD1P6, AKAP8L, SRRM2,
YJU2B, MAP2K7, SF1, MZF1, DDX51, WASH2P, ANKS3, LENG8, MAP3K10, FAM229A, RP11-206L10.2, FBRSL1, INTS3, E4F1, CRTC2, HDAC10, ZNF276, CXXC1, ATG4B, RBM10, RGL3, SYMPK, TMEM259, MAN2C1, PTOV1,
U2AF2, SNAPC4, ANKRD11, RFX1, CDK11B, WDR27, DOCK6, INO80E, RP11-22B23.1, CDK5RAP3, AP000347.2, DENND4B, GGA3, NISCH, CSNK1D, TAOK2, MLLT1, USP36, SUPT5H, DHX38, CRTC1, CCDC9, FAM193A, CREBBP, WASH6P,
ANAPC2, SAMD4B, TNPO2, TEPSIN, SPG7, RBM6, CPSF1, LZTR1, CAPN15, AP5Z1, YJEFN3, CC2D1A, PKD1P1, ILF3, ZNF251, AFG3L1P, FNBP4, SBNO2, CHERP, PHRF1, SKIC2, FLYWCH1, GOLGA8B, NSUN5P1, JMJD7-PLA2G4B,
TJAP1, ATXN2, TNRC18, ACIN1, FUS, CAPN10, MUM1, GTF2IP20, CROCC, LUC7L3, RNF44, PPIL2, UCKL1, RECQL5, TMEM94, ZDHHC11, COL27A1, PPP2R3B, PKD1, RTEL1-TNFRSF6B, DHX16, CLK2, AC093838.4, ARAP1, CSNK1G2,
AKT2, RHOT2, PRKRIP1, PILRB, RANBP3, CEACAM19, PTPN23, ADAMTS10, MTA1, RBM33, TRMT1, AKAP8, ZNF335, ZFTRAF1, ATP13A1, CIC, NPEPL1, ZNF316, TPCN1, ZC3H4, SCAF1, ANKZF1, EHMT1, EME2, CCDC57,
STX16, INO80B, MORC2, AGAP3, KRI1, TOP3B, SRCAP, BTBD2, POGZ, SETD5, SETD1B, ZNF76, LRCH4, PIAS4, LY6G5B, OTUD5, ZNF444, QRICH2, POLRMT, CTB-50L17.10, ARHGAP33, MIB2, KHDC4, SLC26A11, PER1,
AC138969.4, ARHGEF11, DNAH1, POM121, ERF, RP11-514P8.6, INTS11, OGFR, MRNIP, PRKCSH, ATG16L2, BAZ2A, TBC1D10B, PI4KAP2, RP11-777B9.5, PCED1A, UNK, ZNF692, KIFC2, TTLL3, SLC12A9, FBXO46, WDR90, CENATAC, SF3A2,
DNHD1, FBXL6, FAM156A, ZNF862, ZNF142, SH3GL1P3, USF2, EGFL8, CRIPAK, ZNF865, IFFO1, DCAF15, RXRB, PLA2G6, TELO2, SHANK3, ZC3H3, ZXDC, MBD3, TSC1, CHKB-CPT1B, PPP1R37, ATAD3B, DNAJB2, MYO15B,
HEXD, GTF2IP13, BAG6, LUC7L, TLE5, PABPN1, BRF1, MED12, UNKL, CEP164, PPP1R10, KMT5C, CTC-471F3.5, CLSTN3, BRD1, POLE, TNRC6A, TBC1D17, RP11-1212A22.1, ZACN, CLCN7, VARS2, RAB11B, ASXL1, ZDHHC8,
STAT6, RNF207, EP400P1, TRAPPC14, GLI4, TENT4A, RP11-274B21.3, IRF3, DDX11, ZNF783, ZBTB48, LEMD2, ELL, SART1, PHLDB3, BRD9, SLC17A9, SLC25A29, HDAC4, MBD6, CCDC17, IFT172, RP11-231C14.4, SPOUT1, TRAPPC12
